Curated Gene Ontology annotations of one organism
Evidence codes: IDA direct assay; IEP expression pattern; ISS sequence or structural similarity

abscisic acid-activated signaling pathway (biological process, GO:0009738)
- PIP1-1 (Aquaporin PIP1-1): acts upstream of or within, IDA PMID:34512687
- PIP2-7 (Aquaporin PIP2-7): acts upstream of or within positive effect, IDA PMID:31841963

cellular detoxification (biological process, GO:1990748)
- Q40256 (Metallothionein-like protein type 3): involved in, ISS

positive regulation of response to salt stress (biological process, GO:1901002)
- PIP1-1: acts upstream of or within positive effect, IDA PMID:24606771

primary root development (biological process, GO:0080022)
- PIP1-1: acts upstream of or within positive effect, IDA PMID:24606771

regulation of response to water deprivation (biological process, GO:2000070)
- PIP1-1: acts upstream of or within positive effect, IDA PMID:24606771

response to cold (biological process, GO:0009409)
- PIP1-2 (Aquaporin PIP1-2): acts upstream of or within positive effect, IDA PMID:23745761
- TIP1-2 (Aquaporin TIP1-2): NOT involved in, IEP PMID:29778840
- PIP1-1: involved in, IEP PMID:26307965; involved in, IEP PMID:24606771; acts upstream of or within positive effect, IDA PMID:34512687
- PIP2-7: involved in, IEP PMID:31841963; acts upstream of or within positive effect, IDA PMID:31841963

response to flooding (biological process, GO:0009413)
- TIP1-2: NOT involved in, IEP PMID:29778840

response to osmotic stress (biological process, GO:0006970)
- PIP1-1: acts upstream of or within positive effect, IDA PMID:24606771
- PIP2-7: involved in, IEP PMID:31841963

response to salt (biological process, GO:1902074)
- TIP1-2: involved in, IEP PMID:26307965
- PIP1-1: involved in, IEP PMID:24606771
- PIP2-7: involved in, IEP PMID:26307965; involved in, IEP PMID:31841963; acts upstream of or within positive effect, IDA PMID:31841963

response to salt stress (biological process, GO:0009651)
- PIP1-2: acts upstream of or within positive effect, IDA PMID:23745761
- TIP1-2: involved in, IEP PMID:29778840
- PIP1-1: acts upstream of or within positive effect, IDA PMID:34512687

response to water deprivation (biological process, GO:0009414)
- PIP1-2: acts upstream of or within positive effect, IDA PMID:23745761
- TIP1-2: involved in, IEP PMID:29778840
- PIP1-1: involved in, IEP PMID:24606771; acts upstream of or within positive effect, IDA PMID:34512687
- PIP2-7: acts upstream of or within positive effect, IDA PMID:31841963

response to wounding (biological process, GO:0009611)
- TIP1-2: NOT involved in, IEP PMID:29778840

root hair cell development (biological process, GO:0080147)
- PIP1-1: acts upstream of or within positive effect, IDA PMID:24606771

glucan endo-1,3-beta-D-glucosidase activity (molecular function, GO:0042973)
- BANGLUC (Glucan endo-1,3-beta-glucosidase): enables, IDA PMID:10672030

methionine adenosyltransferase activity (molecular function, GO:0004478)
- METK (S-adenosylmethionine synthase): enables, ISS

plasma membrane (cellular component, GO:0005886)
- PIP1-2: located in, IDA PMID:23745761
- PIP1-1: located in, IDA PMID:24606771
- PIP2-7: located in, ISS

vacuolar membrane (cellular component, GO:0005774)
- TIP1-2: located in, ISS

Organism: Musa acuminata
